Organism: Mus musculus
Source: Gene Ontology annotations
Aspect: cellular component
Evidence codes: IBA biological aspect of ancestor; IDA direct assay; ISO sequence orthology

Genes annotated directly (7):
- Dmd (dystrophin, muscular dystrophy): located in, IDA PMID:7890770
- Fermt3 (fermitin family member 3): is active in, IBA
- Nexn (nexilin): located in, ISO
- Pgm5 (phosphoglucomutase 5): is active in, IBA | located in, IDA PMID:7890770
- Sorbs1 (sorbin and SH3 domain containing 1): is active in, IBA | located in, IDA PMID:10085297
- Sorbs3 (sorbin and SH3 domain containing 3): is active in, IBA
- Tns1 (tensin 1): located in, IDA PMID:9087448

Further genes annotated to more specific terms (221):
Dst, Tnfsf13b, Shc1, Prag1, Ambra1, Itga5, Clasp2, Capn2, Klf11, Itga6, Raet1b, Cyba, Trip6, Ilk, Cib2, Fam107a, Tle2, Mapre1, Git1, Actg1, Misp, Sdc4, Ptpn12, Prune1, Lims2,
Limk1, Rhou, Nrp1, Lpxn, Usp33, Actn3, Vasp, Fermt1, Actb, Pdlim2, Itgb2l, Vcl, Lpp, Phldb2, Stard8, Peak1, Ajuba, Ppfia1, Itga7, Clasp1, Tesl1, Epb41l5, Actn4, Arhgap24, Afap1,
Trpv4, Flrt1, Itgb3, Fhl2, Tln2, Itgbl1, Slc6a4, Nox4, Oprm1, Epha2, Lims1, Map2k1, Gak, Avil, Lima1, Adgrb1, Synpo2, Plec, Wasf1, Focad, Map2k2, Ssh2, Wtip, Iqgap1, Armc5,
Sh3kbp1, Palld, Rala, Crb1, Tns2, Flrt2, Itgb7, Cass4, Enah, Svil, Il1rl1, Dlc1, Flrt3, Ptprc, Alox8, Parva, Shroom4, Il16, Grb7, Flnb, Rexo2, Itga2, Pip5k1c, Arhgap26, Zfp384,
Nrap, Efna1, Pak2, Asap3, Eppk1, Adam17, Lasp1, Itgb8, Bcar3, Pik3r2, Itgb4, Fblim1, Msn, Src, Tada1, Mapk1, Tgfb1i1, Gsn, Lama3, Itgb1, Lmln, Pdpk1, Parvb, Bloc1s6, Arhgef40,
Arhgap31, Limd1, Itgav, Cbl, Zfp185, Smpx, Map4k4, Evl, Cav3, Irf2, Apbb1ip, Cav2, Col17a1, Jak2, Nedd9, Dctn4, Itga8, Cpne3, Tln1, Zfyve21, Actr3, Ptpn11, Rsu1, Flii, Srp68,
Itga1, Ptpra, Raet1a, Actn1, Bcar1, Zyx, Arl14ep, Wdr72, Dixdc1, Senp1, Raet1e, Tns3, Itgb6, Arhgef7, Mapre2, Tek, Dnd1, Sdcbp, Ubox5, Tes, Atp6v0a2, Aif1l, Atat1, H60b, Rdx,
Pak1, Lcp1, Erbin, Fermt2, Syne2, Mtss2, Pxn, Actn2, Itga2b, Raet1c, Cfl1, Gfral, Xirp2, Mapk3, Hmcn1, Myh9, Xirp1, Itgb2, Lrp1, Mdc1, Arpc2, Pdlim7, Coro2b, Raet1d, Abcb4,
Thsd1, Efs, Nphs1, Keap1, Itga11, Tns4, Fes, Tm4sf20, Itgb5, Slc9a5, Hck, Ptk2, Cttn, Neurl2, Ptk2b, Dag1, Ezr, Parvg, Alkbh6, Sorbs2, Cav1

GO term: cell-substrate junction
A cell junction that forms a connection between a cell and the extracellular matrix.
Identifier: GO:0030055
Synonyms: cell-matrix junction
Parent terms: is a anchoring junction
Child terms with annotated genes: focal adhesion (213); muscle tendon junction (6); hemidesmosome (11)
